# calcium channel activity

Organism: Schizosaccharomyces pombe
Source: Gene Ontology annotations
Aspect: molecular function
Evidence codes: IBA biological aspect of ancestor; IEA electronic annotation; IMP mutant phenotype

Enables the energy-independent facilitated diffusion of a calcium ion through a transmembrane aqueous pore or channel.

Genes annotated directly (5):
- bxi1 (BAX inhibitor family protein Bxi1): enables, IBA
- yam8 (plasma membrane stretch-activated calcium ion channel Yam8): enables, IEA
- cch1 (calcium channel protein Cch1): enables, IEA
- pkd2 (plasma membrane TRP-like calcium ion channel Pkd2): enables, IMP PMID:15537393
- trp1322 (TRP-like ion channel protein): enables, IMP PMID:21811607; IBA

Further genes annotated to more specific terms (2):
msy1, msy2

Identifier: GO:0005262
Parent terms: is a monoatomic cation channel activity; is a calcium ion transmembrane transporter activity
Child terms with annotated genes: voltage-gated calcium channel activity (1); stretch-activated, monoatomic cation-selective, calcium channel activity (4)
